aspartate transmembrane transport (GO:0015810)
Mus musculus, miEAA, GO Annotations indirect mature

microRNAs (29):
- mmu-miR-1964-5p
- mmu-miR-466q
- mmu-miR-5125
- mmu-miR-1903
- mmu-miR-669m-5p
- mmu-miR-466l-3p
- mmu-miR-3470a
- mmu-miR-466k
- mmu-miR-184-3p
- mmu-miR-696
- mmu-miR-466f-3p
- mmu-miR-541-5p
- mmu-miR-466j
- mmu-miR-466h-5p
- mmu-miR-466n-5p
- mmu-miR-692
- mmu-let-7b-5p
- mmu-miR-3110-5p
- mmu-miR-129-5p
- mmu-miR-5110
- mmu-miR-15a-5p
- mmu-miR-466d-5p
- mmu-miR-466m-5p
- mmu-miR-466f
- mmu-miR-467f
- mmu-miR-24-3p
- mmu-miR-466l-5p
- mmu-miR-466i-5p
- mmu-miR-669c-3p
